Organism: Schizosaccharomyces pombe
Source: PomBase single-locus phenotype annotations

Genes whose perturbation gives this phenotype (1):
- its8 (pig-N family GPI synthesis protein): its8delta (deletion, microscopy) PMID:11297516; its8-1 (amino_acid_mutation, Not assayed or wild type, microscopy) PMID:11297516

Further genes annotated to more specific terms (1):
srp54

Phenotype: viable swollen spheroid vegetative cell
A cell morphology phenotype observed in the vegetative growth phase of the life cycle in which a cell is viable, is shaped in the form of a spheroid, and has a larger volume than normal. In a swollen cell, both length and diameter may be greater than normal, although the cell is only considered elongated if the length:diameter ratio is also greater than normal.
Identifier: FYPO:0004559
Synonyms: viable enlarged volume spheroid vegetative cell; viable swollen rounded vegetative cell; viable swollen spheroid cell during vegetative growth
Parent terms: is a swollen spheroid vegetative cell; is a viable spheroid vegetative cell; is a viable swollen vegetative cell with abnormal cell shape
Child terms with annotated genes: viable swollen vacuolated spheroid vegetative cell (1)
